Organism: Drosophila melanogaster
Source: FlyBase phenotype annotations (phenotypic class, or the anatomical structure affected)

Genes whose perturbation gives this phenotype (1):
- mam (mastermind): mam<k1514> PMID:17220884

Phenotype: antennal lobe glomerulus VC3
Ventro-central antennal lobe glomerulus of the adult antennal lobe. It lies dorsal to glomeruli VM1 and VM6, and ventrolateral to glomerulus VM7.
Identifier: FBbt:00003953
Synonyms: antennal glomerulus VC3; antennal lobe glomerulus VC3 lateral compartment
Parent terms: is a adult olfactory antennal lobe glomerulus
